Organism: Homo sapiens
Source: GenCC gene-disease validity submissions

Genes (1):
- LMNA (lamin A/C): supportive (autosomal dominant, Orphanet) PMID:23666920

Disease: LMNA-related cardiocutaneous progeria syndrome
Identifier: MONDO:0018203
